Curated Gene Ontology annotations of one organism
Evidence codes: ISS sequence or structural similarity

alpha-(1,2)-fucosyltransferase activity (molecular function, GO:0031127)
- FUT1 (Galactoside alpha-(1,2)-fucosyltransferase 1): enables, ISS

receptor antagonist activity (molecular function, GO:0048019)
- ASIP (Agouti-signaling protein): enables, ISS

type 1 melanocortin receptor binding (molecular function, GO:0070996)
- ASIP: enables, ISS

extracellular region (cellular component, GO:0005576)
- ASIP: located in, ISS

plasma membrane (cellular component, GO:0005886)
- MC1R (Melanocyte-stimulating hormone receptor): located in, ISS

glycoprotein biosynthetic process (biological process, GO:0009101)
- FUT1: involved in, ISS

melanin biosynthetic process (biological process, GO:0042438)
- ASIP: involved in, ISS

negative regulation of adenylate cyclase-activating G protein-coupled receptor signaling pathway (biological process, GO:0106072)
- ASIP: involved in, ISS

olfactory bulb development (biological process, GO:0021772)
- FUT1: involved in, ISS

positive regulation of cell-matrix adhesion (biological process, GO:0001954)
- FUT1: involved in, ISS

positive regulation of endothelial cell migration (biological process, GO:0010595)
- FUT1: involved in, ISS

positive regulation of endothelial cell-matrix adhesion (biological process, GO:1904906)
- FUT1: involved in, ISS

positive regulation of sprouting angiogenesis (biological process, GO:1903672)
- FUT1: involved in, ISS

Organism: Leontopithecus chrysomelas
